cellular response to Thyroid stimulating hormone
Canis lupus familiaris, Gene Ontology annotations

Any process that results in a change in state or activity of a cell (in terms of movement, secretion, enzyme production, gene expression, etc.) as a result of a Thyroid stimulating hormone stimulus.

Identifier: GO:1904401
Parent terms: is a response to Thyroid stimulating hormone; is a cellular response to glycoprotein
Aspect: biological process
Evidence codes: IEA electronic annotation

Genes annotated directly (1):
- SLC5A5 (solute carrier family 5 member 5): involved in, IEA
